sumoylation as a mechanism to modulate ctbp-dependent gene responses
Homo sapiens, Harmonizome dataset Biocarta Pathways

Link: http://cgap.nci.nih.gov/Pathways/BioCarta/h_ctbp1Pathway
Set type: pathway
Association: protein-pathway associations from curated pathways
Measurement: association by literature curation

Genes (8):
- UBA1 (ubiquitin like modifier activating enzyme 1)
- ZEB1 (zinc finger E-box binding homeobox 1)
- UBE2A (ubiquitin conjugating enzyme E2 A)
- UBE3A (ubiquitin protein ligase E3A)
- CTBP1 (C-terminal binding protein 1)
- NOS1 (nitric oxide synthase 1)
- CDH1 (cadherin 1)
- SUMO1 (small ubiquitin like modifier 1)
